GO term: ruffle membrane
Species: Macaca mulatta
Database: Gene Ontology annotations
Description: The portion of the plasma membrane surrounding a ruffle.
Identifier: GO:0032587
Parent terms: is a cell projection membrane; is a leading edge membrane; part of ruffle
Aspect: cellular component
Evidence codes: IBA biological aspect of ancestor; IEA electronic annotation; ISS sequence or structural similarity

Genes annotated directly (7):
- EPS8L3 (EPS8 signaling adaptor L3): is active in, IBA
- ITGB1 (integrin subunit beta 1): located in, IEA | colocalizes with, IEA
- AIF1L (allograft inflammatory factor 1 like): located in, IEA | colocalizes with, IBA
- AIF1 (allograft inflammatory factor 1): located in, IEA | colocalizes with, IEA; IBA; ISS
- PLCG1 (phospholipase C gamma 1): is active in, IBA; IEA | located in, IEA
- PLCG2 (phospholipase C gamma 2): is active in, IBA; IEA | located in, IEA
- EGFR (epidermal growth factor receptor): is active in, IEA

Genes annotated directly: located in, IEA (53):
- ABCA7 (ATP binding cassette subfamily A member 7)
- ADGRE2 (adhesion G protein-coupled receptor E2)
- AKT2 (AKT serine/threonine kinase 2)
- APC (APC regulator of WNT signaling pathway)
- APPL2 (adaptor protein, phosphotyrosine interacting with PH domain and leucine zipper 2)
- ARFGAP3 (ADP ribosylation factor GTPase activating protein 3)
- ARHGAP45 (Rho GTPase activating protein 45)
- ARHGEF4 (Rho guanine nucleotide exchange factor 4)
- BMX (BMX non-receptor tyrosine kinase)
- C2CD5 (C2 calcium dependent domain containing 5)
- CIB1 (calcium and integrin binding 1)
- DIAPH1 (diaphanous related formin 1)
- DLC1 (DLC1 Rho GTPase activating protein)
- EPHA2 (EPH receptor A2)
- ERBB2 (erb-b2 receptor tyrosine kinase 2)
- FAM107A (family with sequence similarity 107 member A)
- HIP1R (huntingtin interacting protein 1 related)
- IFIT5 (interferon induced protein with tetratricopeptide repeats 5)
- INPP5K (inositol polyphosphate-5-phosphatase K)
- ITGAV (integrin subunit alpha V)
- ITGB3 (integrin subunit beta 3)
- KANK1 (KN motif and ankyrin repeat domains 1)
- KCNN4 (potassium calcium-activated channel subfamily N member 4)
- MACF1 (microtubule actin crosslinking factor 1)
- MTMR9 (myotubularin related protein 9)
- MTSS2 (MTSS I-BAR domain containing 2)
- MYO1C (myosin IC)
- MYO6 (myosin VI)
- PACSIN1 (protein kinase C and casein kinase substrate in neurons 1)
- PACSIN2 (protein kinase C and casein kinase substrate in neurons 2)
- PDE9A (phosphodiesterase 9A)
- PDPN (podoplanin)
- PDXP (pyridoxal phosphatase)
- PIP5K1A (phosphatidylinositol-4-phosphate 5-kinase type 1 alpha)
- PLEK (pleckstrin)
- PLEKHA1 (pleckstrin homology domain containing A1)
- PPP1R9B (protein phosphatase 1 regulatory subunit 9B)
- PTPRJ (protein tyrosine phosphatase receptor type J)
- RAC1 (Rac family small GTPase 1)
- RASGRP2 (RAS guanyl releasing protein 2)
- RHOA (ras homolog family member A)
- RIGI (RNA sensor RIG-I)
- RPS3 (ribosomal protein S3)
- SH3BGRL3 (SH3 domain binding glutamate rich protein like 3)
- SH3BP1 (SH3 domain binding protein 1)
- SNTG1 (syntrophin gamma 1)
- SPATA13 (spermatogenesis associated 13)
- SPRY2 (sprouty RTK signaling antagonist 2)
- SRC (SRC proto-oncogene, non-receptor tyrosine kinase)
- SYNJ2 (synaptojanin 2)
- TESC (tescalcin)
- THEM4 (thioesterase superfamily member 4)
- WWC1 (WW and C2 domain containing 1)

Genes annotated directly: colocalizes with, IEA (4):
ADAM17, FGR, ITGA5, TWF1

Genes annotated directly: is active in, IBA | located in, IEA (10):
- EPS8L2 (EPS8 signaling adaptor L2)
- ARHGEF2 (Rho/Rac guanine nucleotide exchange factor 2)
- SH3YL1 (SH3 and SYLF domain containing 1)
- A0A5F8AKZ2
- PLA2G4F (phospholipase A2 group IVF)
- EPB41L5 (erythrocyte membrane protein band 4.1 like 5)
- JCAD (junctional cadherin 5 associated)
- PSD4 (pleckstrin and Sec7 domain containing 4)
- EPS8L1 (EPS8 signaling adaptor L1)
- PSD (pleckstrin and Sec7 domain containing)

Genes annotated directly: located in, IEA | is active in, IBA (4):
EPS8, PLEKHO1, PSD2, PSD3
